Organism: Bos taurus
Source: Gene Ontology annotations
Aspect: biological process
Evidence codes: IEA electronic annotation

Genes annotated directly: involved in, IEA (8):
CHMP4A, CHMP6, CHMP1B, VPS4A, CHMP5, CHMP3, VPS4B, CHMP4C

GO term: viral budding from plasma membrane
A viral budding that starts with formation of a curvature in the host plasma membrane around which the virion particle assembles.
Identifier: GO:0046761
Synonyms: plasma membrane viral budding; virus budding from plasma membrane; virus budding from plasma membrane by viral capsid envelopment
Parent terms: is a non-lytic viral release; is a viral budding
